Organism: Homo sapiens
Source: Enrichr library Orphanet Augmented 2021
Set type: genes associated with a disease
Resource: http://www.orphadata.org/

Genes (101):
ADAM32 ADAMTSL3 ADGRF1 AKAP9 ALG14 ANKS4B ARHGEF38 ATP10B ATP8B1 BLOC1S6 BRWD1 CCDC122 CCDC125 CCDC186 CD2AP CFAP69 CHP2 CLN5 CYP3A5 DBT DENND4C DNAJC10 ERN2 EXPH5 FAM221A
FAM241A FRK GCC2 GCNT3 GDAP2 GGT6 GK5 GOLGA4 GOLGB1 GTPBP10 HSD17B2 HYKK IBTK INTS6 IYD LCLAT1 LCOR LIN7C LRRC19 MAB21L3 MARVELD2 MIGA1 MIPOL1 MPV17L NAALADL2
NAPG NEDD4 NOPCHAP1 ODF2L ORC4 PDE12 PEX13 PGGT1B PHC3 PIGR PKN2 POC1B PUS7L RASEF RPAP2 SAR1B SCAF11 SFT2D2 SLC25A16 SLC30A7 SLC33A1 SLC35A3 SLC35F5 SLMAP SMC5
SMIM31 SNX13 SPATA6L SPTLC3 SYAP1 TBC1D32 TBC1D8B TEX9 THAP6 THUMPD1 TLCD2 TMEM106B TMEM161B TMEM212 TMEM68 TMF1 TMPRSS4 TOR1AIP2 TRIP11 TRPM7 UEVLD USP33 USP8 YIPF4 ZNF440
ZNF562

Gene set: Autism spectrum disorder-epilepsy-arthrogryposis syndrome ORPHA:370943
